Organism: Mus musculus (genes given as human orthologs)
Source: Harmonizome dataset Allen Brain Atlas Adult Mouse Brain Tissue Gene Expression Profiles
Set type: tissue
Association: gene-tissue associations by differential expression of gene across tissues
Measurement: gene expression by in situ hybridization

High expression (726):
CD109, EYA4, FERMT3, TEKT5, KIF3B, TREX2, STAR, HDX, ECI2, CENPU, NOP14, ATP6V1B1, TTI2, PPL, BRICD5, RECQL, LOC100129361, SAXO6, KCNQ4, MTPAP, FCHSD2, PPIG, LSG1, CASP9, KLF8,
PHOSPHO1, SEC14L4, TMEM238, CPVL, PCSK7, SIMC1, DIS3, MRPL37, GDPGP1, C9orf50, CFAP96, NOL9, ASXL2, MED20, DPP9, TRADD, P2RY2, DCP2, TMEM207, CEP290, SKA2, KLHL40, C6orf47, POMT1, MRM1,
PMS2, SERPINE1, BET1L, KIF26B, PEMT, SLC38A9, FBLN7, SNRPD1, BEST2, ABCC10, ZMYM1, PRCP, GANC, LOC101928761, DIS3L, RRN3, ZNF511, TMEM25, FCHSD1, HTRA4, PLD1, ZNF502, EPC2, RAD1, THNSL1,
MUTYH, ITGA9, UBE2C, CSNK1G2, H2AZ1, BIRC3, BCL2, BPIFC, ZNF646, DOK3, MPHOSPH9, TSKS, ANKRD16, GP6, TTC33, GSC, RBAK, CHCHD7, KLHL6, ANKRD9, ZMAT1, LRRC75B, N4BP2, STIP1, ZNF329,
PER3, TMEM102, SYT3, TPRA1, SAR1B, HSPB2, OARD1, HMGXB4, GLIS2, COX11, PIGO, NAALAD2, OR11A1, BUD23, C5orf47, UBE2V2, PHOX2B, CLMB, ITPKC, VASH2, EP400, PFN3, GALK2, ARHGEF6, AGK,
ACTBL2, FGD1, DAXX, DDX51, SMIM1, MBD1, OGFOD2, DPP8, VPS41, TNNI1, CENPL, SMIM19, HSDL1, RSAD1, MTA2, CRIPT, EIF4E, FAM120B, DGAT1, SALL2, NR1H2, TERB2, FLYWCH1, CDX4, RBM12,
CALHM4, RIBC2, FBXO5, C1orf216, TENT5D, IREB2, UBL3, AP4B1, C2CD3, LYSMD2, ORC1, INO80D, FAM171A2, SOWAHD, TUFM, MAPKAPK5, PSTPIP2, MFSD8, ITGB3BP, SMC6, CCDC68, BCAS1, C3orf62, B3GALT5, ITGA2,
GLUD1, MYH3, ULK1, MED4, MRPS2, MAP3K9, RARRES1, OCSTAMP, CELSR2, TSEN15, STAM, ADAM23, PDRG1, CYTH1, ZNF398, SFTPC, EIF1AD, ZNF770, TBC1D2, CWF19L2, SNIP1, SECISBP2, TMEM86B, CCR7, NAP1L2,
MOGS, ZKSCAN1, PCDHB8, KRT13, LIN28A, FDXR, DIAPH1, TGM1, HOXC10, APMAP, SMPDL3B, MED12L, ZNF32, STK10, AOC2, PROP1, BRCC3, MEP1B, CCDC9B, MRTO4, CDAN1, MAPRE3, TAL2, NEK4, SMYD4,
BLVRA, CCNA2, SLC60A2, LMAN2, PCDHGB5, JAZF1, LMNTD2, CCDC85B, SPRYD7, TRPM2, HIKESHI, SIGLEC1, TMX3, ERCC5, POP7, NFS1, CYP27B1, XPO6, THEM6, POC5, POLM, CYB5R2, WDR7, NIT1, PMEL,
HTRA3, NSD1, CDK6, SIK3, ATP23, GEMIN7, TMEM126B, CTSE, IL40, DUSP22, CST9L, ARL4C, TCF7L1, CACNG2, ARMCX1, TTC23, ZGRF1, ERBB3, PAX8, UIMC1, MAT1A, ABCA5, PSTK, SCRN2, CNTNAP1,
CIT, PSMD7, SPICE1, RTP1, SCAMP2, MAFB, GPC2, SF3B4, SNRNP25, EPC1, KIF6, ESRP2, RABGEF1, JAK2, UEVLD, TNFAIP8, PARP2, CPM, RXRB, TMEM216, TNK2, NUP54, KNOP1, CHAT, LRRC61,
DDHD2, PEDS1, PTP4A1, AKT1, KIFC3, DYNLT5, MRPL16, POLR3D, IFFO1, C1orf159, PROSER1, FBXO7, ZFAND1, HCCS, UFM1, CMPK2, DHDDS, TMEM213, ZDHHC1, FBXL15, RCBTB1, TXNL4A, CAMKMT, G6PC2, SKP1,
EAF1, CBY2, NR1I3, CDKN2AIP, INTS2, XDH, ACBD7, CAMTA1, NAXE, SCAMP1, TMEM132C, COX14, IFT20, MAGEB1, ABHD12, NDUFA12, MRPL46, TLX1, LTB, KCTD10, WDR91, DOK4, CCDC198, THBS2, SLC37A2,
PEX10, VWA5B2, MAIP1, OR13G1, ARID1A, WTAP, ARFGEF2, TFAP2A, BCL7B, RGP1, GPR39, RNMT, BEND6, TAF6L, WDR59, ABCA6, COX5A, S100A3, MAGEA11, GPN1, SIX6, PAIP2, PARVA, FBXO40, ZFYVE9,
FAM78B, EDEM3, TRAF1, SCAPER, CTSB, VAMP8, ARL14EP, KCND1, ZNF212, TM7SF2, LARP7, HEBP1, SOX9, SCRT1, EVI2A, DHTKD1, PRSS36, GEMIN8, FTSJ1, BAHCC1, CCDC117, NCK1, AP2M1, AARS1, GNAT1,
EPS8L1, TMEM26, SDF2, RBPJL, DIXDC1, SEMA6B, RNASEH2B, GMPPA, SNX25, MTF2, CCT8L2, EML4, ZNF449, ST6GALNAC1, CDX2, GPR183, CPA2, MIEN1, KCTD15, WNK1, TBCB, GLRX, SOCS5, DTX2, SEM1,
XKR6, SLC37A4, AP4E1, C5AR1, PEX14, FNBP4, MRPL45, PRIMPOL, TSLIG3C, RPL7A, PAQR9, CARF, WAC, DNAJC15, TREH, GBX2, B4GALNT3, NOP53, PIF1, KHK, SLC6A4, GTPBP3, SLC26A9, RWDD1, KCNRG,
TAS1R3, USP48, RHOBTB1, CLTA, MTREX, IQCB1, VPS53, SGO1, CCDC181, ZSCAN30, ATXN3, PHF6, ASXL1, PUS7L, ZNF800, PDE11A, CHRM2, CEP295, MORN2, LRP3, ACOXL, UBN1, ERBIN, LITAF, RPL13,
PRSS16, UBE4A, E2F2, IL7, TRIM71, PGAP4, AP1M1, SEC31A, SPRR3, CPNE3, NDUFS6, ERI2, TTC9, AP5Z1, MMS22L, BOLA1, SYNCRIP, MSANTD1, LRP12, DIPK1B, DDX19B, OOEP, HERPUD1, MCEE, BATF3,
DMRT3, GMPR, ZNHIT6, BRIX1, SIAH2, QTRT2, EIF5, RBCK1, TIMM21, CYREN, BCKDHB, S1PR2, PAQR4, KLK8, INTS6L, CHD6, KCNA1, UQCRHL, GPR107, MRPL47, PRRX1, DRC3, BABAM1, TLE5, GLS2,
FGF12, PEX6, NIBAN1, GYS1, FAM167B, ADPRHL1, TIGD3, GABRA3, MAP7D2, OTOP2, ADCY4, AGPS, PRCC, ELMOD2, GPR157, PAIP2B, DCAF10, PRPF8, SPDYA, NKAPL, M6PR, ZYG11A, SARNP, TOMM34, DQX1,
IRF2BP1, ITGA8, SCO1, LOC390937, RPGRIP1L, PLCD4, NPAS3, DDX20, MAF1, ENTPD7, STPG3, MAEA, PAQR3, TNXB, SMARCAL1, PLBD2, PNKD, CSNK2B, EBAG9, KLK14, CPN2, AOAH, EXTL2, RPS4Y1, TGFBRAP1,
BNIP3, SCN4A, KCNJ10, ELP5, PWWP2B, PSIP1, MDFIC, SLC27A2, DPCD, TMEM165, ENAH, TRNAU1AP, LGI2, KLHDC9, RNASEH2A, NSMAF, HABP4, TAF4B, KCNJ13, CXCR3, ABCB9, PIGH, VMP1, PRKAR1B, SLC39A9,
MRPS24, XPO4, TPD52L3, TBX15, DLAT, RNF208, POLH, TDP2, ADAM7, NFAT5, PHYHIPL, CGNL1, NARS1, HAPLN4, THTPA, CSNK1D, TTLL1, CPEB3, CASTOR1, GARS1, BNC2, LRIG2, CCR3, COPS9, ADAMTSL3,
RAMAC, HJURP, SLC35G1, RSL1D1, CMC1, HCAR2, KPNA4, KRT25, ITFG1, IKZF3, SLC25A30, VTA1, C1orf116, GARIN2, ELP4, HGSNAT, LMOD2, GEN1, IQCF5, IKBKG, SLIRP, CLASP2, RAPGEF1, RCC2, CCDC146,
FBXO24, ANKRD13C, SLC25A25, ZC3HAV1L, RHOF, KCTD8, DEPP1, TFE3, NABP1, UTP6, NACC2, OR51T1, HPS6, CSTPP1, ARHGEF12, PKMYT1, ATP1B3, C9orf40, RP2, RABEPK, HAGHL, MTHFD1L, ADAMTS5, WDR81, IL17D,
YPEL5, RFTN2, MRPS35, GNE, BSND, ZDHHC3, TRAPPC12, TMEM260, FARSA, TMEM87A, FZD9, POR, SNORC, ACO2, SF3B2, MARCHF5, ZC3HC1, COIL, ERCC3, FYB2, SLC9A7, ZBTB45, PFDN2, TEX30, SYMPK,
CCDC93, MYADML2, URGCP, RPL14, EIF2AK1, PPP2R2A, RADX, LIPT2, NOL12, ZCWPW2, ZNF8, RNF223, TYW1, COQ10A, CALML5, PC, SIGLEC8, WASHC3, MYBL2, KRT79, R3HDML, PLPP4, SPR, KCNMB1, CHPF2,
POLI

Low expression (568):
GSTO2, CIMIP2B, RFX2, RAD51D, CRIP1, SLC12A7, STOML3, LSR, SLC25A35, C11orf91, TNFSF4, SCN7A, LURAP1, UTP18, PSMB10, C10orf71, ALG9, ZFP36, EBI3, SLC30A1, ID2, ACKR2, SESTD1, SLC1A5, BPIFB2,
SMAD2, PCCA, CWC22, LGSN, FAM181B, CBY1, CIMIP6, FAM217A, CASP2, TMEM95, LCN10, CDC42EP4, OR51D1, ZNF717, HOOK1, FANCD2OS, MICAL1, CATSPERG, AGMO, KLF6, HYAL4, SLC44A5, TTLL6, COL9A3, TBC1D21,
DMBT1, TPD52, NT5DC3, COL8A1, PRPH2, HSF2, UGT2A2, SIM1, CLDN4, OR56A4, CUL4B, DNAH2, C1QTNF2, HDDC3, ERG, ZNF790, RAMP2, HIPK2, RIN1, CPNE5, IL4, TXNRD2, FXYD1, C1orf50, TLCD2,
RGL3, GARIN5B, ANKRD6, VSTM4, FERRY3, CPN1, FOXF2, BPIFA3, TOLLIP, UNC5D, SHISA2, HOXB1, MAST3, DMAC1, RGS8, SPN, LZIC, RSPH3, DPEP2, CCDC134, NUPR1, KLHDC8B, TMEM38A, CXorf66, PNKP,
SLC9A5, GUCY1B1, DAPP1, DBT, PROX1, PEX26, CRIP3, BEX4, MMP16, GFPT2, PPP1R10, ZNF641, KCTD21, ZNF354A, OCIAD2, IFNE, PPRC1, RHOC, ZDHHC23, RNF2, LHFPL1, MAJIN, CYP4F12, KAT8, POPDC1,
WIPF1, RBM4B, LCN6, CSNK2A2, NOS3, FOXG1, RELL1, COMMD3-BMI1, SYT9, GLCE, PEA15, PRRC1, PHYH, UBE2Z, PLEKHM3, MYH13, RCVRN, NELL2, UCP1, CCDC17, HOXA9, C7, RPP25, TRIM27, TMEM204,
ZIC5, FAM76A, CASP7, DNASE1L3, PGK2, ZXDC, DNAL4, C16orf78, GSX2, CSF2RA, SMAGP, CYB5R4, WIZ, NPAS2, TAF6, C3orf52, FOS, PHF2, FADS2, DDX19A, TNR, CNTNAP3, ESF1, TBC1D1, TXN2,
SUCLG2, FOXP4, WASF1, CGREF1, C2CD4A, LY6G6C, GPR160, STON1, GBP6, ZBTB5, CACNB3, CCL25, SPEF1, C14orf119, KIRREL2, IGF2R, DXO, FAM81B, RNF169, PCDHGA6, SACK1C, VPS33A, MRGPRX4, XKR5, OTOG,
CYC1, C12orf57, PTGS2, CIDEB, ZW10, SLIT3, DUSP2, ASXL3, NDUFA7, VKORC1, SLC26A11, IL34, MCFD2, TRPC3, TMEM171, ADAM17, MATN4, NPFF, MN1, KLRB1, ACOX1, LDB1, CCNY, DTX3, DEPDC7,
ZFAND3, FEM1B, TMEM168, RNASE2, SNAP29, SPATA25, TMA7, GADD45G, ARL4A, CD86, ADAM10, BTNL2, CDK5RAP3, PRR14, CGA, CARD6, SLC10A5, GNG12, TSPAN31, GARIN1B, ADARB2, PLOD2, FANCC, MKRN1, CASZ1,
LAX1, GSTM1, SMTNL2, RASSF1, EMD, GJA5, SSR4, USP46, TMEM220, TAAR9, SLC6A20, RTCB, KRI1, MTCH1, ERCC1, SYTL4, SEMA3B, OR14J1, RTL4, ZMYND8, PRDM10, FER1L5, MPZL3, PCGF1, ZBTB39,
IFT56, ZC2HC1B, TFAP2D, MTTP, TMEM64, SLC1A3, RD3, RAB11FIP3, FOSB, SYNPO, TXLNB, MAD2L1, ZDHHC7, ABHD14A, PLCH1, TDP1, KCTD19, AKAP3, PNRC2, RAB1A, ORMDL2, LRRC8D, ATG9B, CCL5, IL10RB,
ZNF3, EDC4, LGR6, C10orf53, CDC6, EEF1B2, BCAR3, HM13, RNF183, CLEC18B, FJX1, SMC1B, MRPL1, OR10C1, BPIFB4, CENPN, VWA3A, IGSF8, CLDN6, DAB1, NFYA, DNAI3, KDM3A, NADK, STK38,
FBXL16, ZFP28, SPINK8, OXGR1, PTPN4, MESP2, DAO, FER, C8orf76, EMC3, LRRC36, GABRD, MAPK4, RHBDL1, FAT4, SLC35F1, CYP7B1, SH3YL1, FAM117B, FANCL, CILK1, RBBP8, ARID1B, MAGT1, LRRC38,
SEMA3G, CSTA, LRRK2, SLC25A18, SAP130, TNC, TSPYL1, GTF3A, ZNF25, ARRDC5, PRG2, DCDC1, NBEA, CBLL1, FGD6, TMEM200A, NFIA, NANOG, HSPA12B, SUSD4, CDH11, ICOS, SMURF2, GPAT2, FBXO17,
MON1B, KCNMA1, FLRT1, TENT2, MYOD1, GALNT15, INO80, MORN1, CLTRN, CFAP68, SLX4IP, C7orf25, KRCC1, SHC2, NT5C2, ESYT2, MOV10L1, CTXN2, CACNA1D, RDH10, PTPRN2, PLCZ1, SLX9, NGRN, PPP1R2,
OSBPL3, FCGR2B, GEMIN4, EMCN, RIOX2, EIF4ENIF1, RBM34, TAS2R16, LRRC40, OR52I2, SRSF9, PHF13, MDM4, PARD3, DENND6A, MBTD1, SULT1C2, MICOS10, IGSF6, HNRNPF, CCSAP, MYO1E, SNTA1, PIGY, BRIP1,
KRT40, FRMPD2, GRM1, FMNL3, FKRP, TLN1, TMEM161B, NUBP2, ST6GAL2, SLC5A8, MCM3, NOD2, CMKLR2, CCDC18, SDS, WDPCP, PFN4, AP5M1, PSAPL1, SAP30BP, SNX33, THBD, REM1, DCLRE1B, LAMA4,
GPR142, LRRC3B, NRARP, NEDD8, ALOX12, GAS2L1, ADCY6, RXRG, KCNH6, RPL30, CYP17A1, FBXL6, PRKCG, UGT1A1, BNIP2, PDYN, KPRP, SAYSD1, BSX, GNPNAT1, MIB2, ZDHHC11, HRH3, ZEB2, EMP3,
RNF10, FZD4, MALT1, STAU2, TRIB3, LUM, LOC102288414, PKN2, WBP1, GATA5, GRIK5, PSMG3, RHOBTB2, ALPK3, MTA1, SLC13A4, ZWINT, AMIGO2, EPOR, RREB1, CNOT6L, USP1, AKT2, CAMKK2, ADGRA1,
PYROXD2, RNF186, CLRN1, LTBP1, GLDC, CLP1, AQR, POLR1G, ARHGAP33, OPN4, LRRN2, E2F7, XPO1, NFKBIL1, STX11, AEBP1, F3, LRRC15, YIPF5, TMEM47, GPR15, NUP107, SNRNP40, TMEM151A, ARPC3,
SLC24A3, RNF24, SLC30A3, SLC35D1, FAM107A, CLDN18, SULF2, CPSF6, TMEM38B, ZMYM3, RCN3, ANKS3, SLC39A1, MAP3K19, QPRT, RRAS2, VLDLR, METTL3, DCTN4, HOXA7, KDM6A, GML, STX5, MYO1B, EXOC3L2,
TOP2B, CLCN1, CFAP44, BNIP5, TMEM53, PTK2B, SAG, CD79A, CHRM1, SLC2A13, SMPD1, KYNU, GLMP, NEMP1, STAT6, DCST1, TTLL4, FBXL19

Gene list: Spinal nucleus of the trigeminal, oral part, middle dorsomedial part, dorsal zone
